Organism: Rattus norvegicus
Source: SMPDB, Enrichment Map gene sets
Note: members projected from human orthologs

Genes (1):
Acaca

Pathway: Fatty Acid Biosynthesis
Identifier: SMP0000456
